abnormal dermal pigmentation
Mus musculus, Mouse Genome Informatics, Mammalian Phenotype annotations of single-gene genotypes

anomaly in the coloration of the dermal layer of the skin due to changes in the amount, shape, or distribution of cells producing pigment

Identifier: MP:0009385
Parent terms: is a abnormal skin pigmentation
Child terms with annotated genes: abnormal dermal melanocyte morphology (1)

Genes whose perturbation gives this phenotype (3):
- Slc24a5 (solute carrier family 24, member 5): Slc24a5<tm1Lex>/Slc24a5<tm1Lex> PMID:18424845
- Gnaq (guanine nucleotide binding protein, alpha q polypeptide): Gnaq<M1J>/Gnaq<+> PMID:26763459
- Ikbkg (inhibitor of kappaB kinase gamma): Ikbkg<tm1Mpa>/Ikbkg<+> PMID:10911992

Further genes annotated to more specific terms (1):
- Braf (B-Raf proto-oncogene, serine/threonine kinase)
